Organism: Mus musculus
Source: miEAA, GO Annotations indirect mature

microRNAs (77):
mmu-miR-106a-5p, mmu-miR-106b-5p, mmu-miR-1192, mmu-miR-122-5p, mmu-miR-129-1-3p, mmu-miR-129-2-3p, mmu-miR-129-5p, mmu-miR-136-5p, mmu-miR-149-5p, mmu-miR-155-3p, mmu-miR-15a-5p, mmu-miR-17-5p, mmu-miR-181a-5p, mmu-miR-186-5p, mmu-miR-190a-5p, mmu-miR-1927, mmu-miR-1930-5p, mmu-miR-1948-3p, mmu-miR-1983, mmu-miR-205-5p, mmu-miR-206-3p, mmu-miR-20a-5p, mmu-miR-20b-5p, mmu-miR-21a-5p, mmu-miR-223-3p,
mmu-miR-26b-5p, mmu-miR-290a-3p, mmu-miR-292a-3p, mmu-miR-297a-5p, mmu-miR-3064-5p, mmu-miR-3065-5p, mmu-miR-3073a-3p, mmu-miR-3085-3p, mmu-miR-3087-3p, mmu-miR-30e-5p, mmu-miR-3110-5p, mmu-miR-323-3p, mmu-miR-324-3p, mmu-miR-329-3p, mmu-miR-340-5p, mmu-miR-344d-3p, mmu-miR-344e-3p, mmu-miR-3470b, mmu-miR-3474, mmu-miR-362-3p, mmu-miR-362-5p, mmu-miR-377-3p, mmu-miR-378a-3p, mmu-miR-410-3p, mmu-miR-412-3p,
mmu-miR-425-5p, mmu-miR-449a-5p, mmu-miR-452-3p, mmu-miR-466d-5p, mmu-miR-466f-3p, mmu-miR-466i-3p, mmu-miR-466i-5p, mmu-miR-466k, mmu-miR-466l-3p, mmu-miR-466l-5p, mmu-miR-466m-3p, mmu-miR-466o-3p, mmu-miR-467a-5p, mmu-miR-467f, mmu-miR-495-3p, mmu-miR-500-3p, mmu-miR-501-3p, mmu-miR-5098, mmu-miR-5101, mmu-miR-5125, mmu-miR-590-3p, mmu-miR-669f-3p, mmu-miR-677-5p, mmu-miR-712-5p, mmu-miR-759,
mmu-miR-877-3p, mmu-miR-93-5p

microRNA set: transcription regulator inhibitor activity (GO:0140416)
